Curated Gene Ontology annotations of one organism
Evidence codes: ISS sequence or structural similarity

host cell Golgi apparatus (cellular component, GO:0044177)
- N (Nucleoprotein): located in, ISS

host cell cytoplasm (cellular component, GO:0030430)
- N: located in, ISS

host cell endoplasmic reticulum-Golgi intermediate compartment (cellular component, GO:0044172)
- N: located in, ISS

host cell nucleus (cellular component, GO:0042025)
- N: located in, ISS

Organism: sandfly fever Sicilian virus
